Organism: Homo sapiens
Source: Harmonizome dataset PhosphoSitePlus Substrates of Kinases
Set type: kinase
Association: substrate-kinase associations from low-throughput or high-throughput phosphoproteomics data
Measurement: association by data aggregation

Genes (2):
SMAD6, PKD1

Gene set: PRKX
protein kinase, X-linked. This gene encodes a serine threonine protein kinase that has similarity to the catalytic subunit of cyclic AMP dependent protein kinases. The encoded protein is developmentally regulated and may be involved in renal epithelial morphogenesis. This protein may also be involved in macrophage and granulocyte maturation. Abnormal recombination between this gene and a related pseudogene on chromosome Y is a frequent cause of sex reversal disorder in XX males and XY females. Pseudogenes of this gene are found on chromosomes X, 15 and Y. [provided by RefSeq, Feb 2010] (NCBI Entrez Gene Database, 5613)
Link: http://www.ncbi.nlm.nih.gov/gene/5613
